Organism: Caenorhabditis elegans
Source: WormEnrichr library GO Molecular Function AutoRIF Predicted zscore
Set type: genes predicted for the term from their co-expression with genes already linked to it

Genes (200):
aat-5, abts-3, acy-2, aex-3, aexr-3, amt-3, apt-9, arcp-1, arrd-17, arrd-6, avr-14, bug-1, C03H5.6, C26D10.6, C34B4.3, cab-1, cah-2, cah-6, cal-4, camt-1, ccb-1, cdka-1, cest-19, cha-1, che-12,
cho-1, ckk-1, ckr-2, clh-2, clip-1, cmk-1, cpna-5, daf-37, dgk-1, dgk-5, DH11.5, dmsr-1, dmsr-8, dop-1, dop-2, dop-3, dop-5, eat-4, egl-2, egl-21, exp-2, F10E7.9, F19C6.3, F20A1.4, F20D6.8,
F21D12.3, F28E10.1, F32B5.7, F54G2.1, F57C7.4, flp-1, flp-9, frm-8, frpr-9, gar-1, gar-2, gbb-1, gbb-2, glb-24, glb-25, glc-3, glr-5, gpa-7, gpcp-1, gpr-158, H01G02.3, H10E21.5, hif-1, ida-1, ilcr-1,
inx-1, jip-1, jnk-1, K02F2.5, K05F1.6, K09E4.4, kcc-2, kcnl-1, kcnl-2, kcnl-3, kin-1, kvs-1, kvs-3, lec-3, lev-10, lgc-38, lgc-39, lgc-56, lgc-57, lgc-58, lge-1, lim-9, lron-5, madd-4, marc-5,
mec-1, mec-18, mfsd-6, mgl-3, mpz-1, nca-2, ncx-4, nep-11, nep-21, nep-26, nhr-1, nlp-1, nlp-13, nlp-14, nlp-18, nlp-8, nlp-99, npr-16, npr-18, npr-2, npr-29, npr-3, npr-7, nrsn-1, nrx-1,
nssp-70, olrn-1, pde-1, pde-4, pdf-1, pdfr-1, pghm-1, pitp-1, plc-1, pll-1, prhg-1, ptl-1, qui-1, R13H7.2, rab-3, rbf-1, rga-6, rgs-6, rimb-1, rpy-1, sbt-1, scd-2, seb-3, shk-1, shl-1,
shw-1, sipa-1, slo-2, snn-1, snt-1, snt-3, snt-4, sol-1, sphr-1, srsy-2, ssr-2, sue-1, syd-1, T12A7.2, T27A10.2, T28D6.5, tag-180, tax-6, tbc-16, tbc-8, tmem-132, tom-1, tpa-1, trk-1, twk-17,
twk-43, tyra-3, unc-1, unc-10, unc-103, unc-104, unc-13, unc-14, unc-17, unc-18, unc-2, unc-25, unc-36, unc-41, unc-43, unc-58, unc-7, unc-77, unc-79, unc-80, unc-9, VM106R.1, W05H12.1, ZC581.9, ZK265.7

Gene set: cyclic nucleotide binding (GO:0030551)
